Organism: Homo sapiens
Source: Harmonizome dataset GlyGen Glycosylated Proteins
Set type: glycan
Association: protein-ligand (chemical) associations curated from protein association studies
Measurement: association by literature curation

Genes (37):
- APOH (apolipoprotein H)
- KNG1 (kininogen 1)
- CBLN4 (cerebellin 4 precursor)
- AZGP1 (alpha-2-glycoprotein 1, zinc-binding)
- SERPINA1 (serpin family A member 1)
- UGT2B15 (UDP glucuronosyltransferase family 2 member B15)
- CP (ceruloplasmin)
- F2 (coagulation factor II, thrombin)
- BTD (biotinidase)
- ITIH4 (inter-alpha-trypsin inhibitor heavy chain 4)
- SERPIND1 (serpin family D member 1)
- VWF (von Willebrand factor)
- WFDC2 (WAP four-disulfide core domain 2)
- SERPINA6 (serpin family A member 6)
- APOD (apolipoprotein D)
- PTK7 (protein tyrosine kinase 7 (inactive))
- FBXO42 (F-box protein 42)
- ACP3 (acid phosphatase 3)
- CFH (complement factor H)
- LAMP1 (lysosome associated membrane protein 1)
- SERPINA4 (serpin family A member 4)
- F3 (coagulation factor III, tissue factor)
- AFM (afamin)
- CFI (complement factor I)
- CLU (clusterin)
- SERPING1 (serpin family G member 1)
- MPO (myeloperoxidase)
- PON1 (paraoxonase 1)
- LRG1 (leucine rich alpha-2-glycoprotein 1)
- ORM1 (orosomucoid 1)
- AHSG (alpha 2-HS glycoprotein)
- ORM2 (orosomucoid 2)
- HP (haptoglobin)
- VTN (vitronectin)
- LGALS3BP (galectin 3 binding protein)
- SERPINA3 (serpin family A member 3)
- HPX (hemopexin)

Gene list: G94917XT
Link: https://glygen.org/glycan/G94917XT
